# Coffin-Siris syndrome 7

Organism: Mus musculus
Source: Alliance of Genome Resources disease annotations
Evidence codes: IEA electronic annotation

A Coffin-Siris syndrome characterized by global developmental delay with mild to moderate intellectual disability, speech impairment, behavioral abnormalities, poor overall growth, coarse facial features, and hypoplastic fifth toenails that has material basis in heterozygous mutation in the DPF2 gene on chromosome 11q13.1.

Associated genes (1):
- Dpf2 (double PHD fingers 2): implicated via orthology, IEA based on DPF2 (Hsa)

Identifier: DOID:0112369
Synonyms: CSS7
Parent terms: is a Coffin-Siris syndrome
